# brain edema

Organism: Mus musculus
Source: Rat Genome Database disease ontology annotations
Evidence codes: IEP expression pattern; IMP mutant phenotype; ISO sequence orthology

A brain disease that is characterized by excess accumulation of fluid in the intracellular and/or extracellular spaces of the brain, has symptom nausea, has symptom vomiting, has symptom blurred vision, has symptom seizure, has symptom coma.

Genes annotated directly (40):
- Myl9 (myosin, light polypeptide 9, regulatory): ISO from CTD PMID:17419808
- Aqp1 (aquaporin 1): ISO PMID:21560328; ISO PMID:27487831
- S100b (S100 protein, beta polypeptide, neural): ISO from CTD PMID:19027832; ISO PMID:19147496
- Hmox1 (heme oxygenase 1): ISO PMID:23438812
- F2r (coagulation factor II thrombin receptor): ISO PMID:20541575
- Serpine2 (serine (or cysteine) peptidase inhibitor, clade E, member 2): ISO PMID:18442833
- Aqp3 (aquaporin 3): ISO PMID:27487831
- Aqp4 (aquaporin 4): IEP PMID:20938728; IMP PMID:21187412; ISO PMID:20111877; 3 more
- Galt (galactose-1-phosphate uridyl transferase): ISO from ClinVar PMID:10070616
- Crh (corticotropin releasing hormone): ISO PMID:27487831
- Tnf (tumor necrosis factor): ISO from CTD PMID:21276434
- Cdh8 (cadherin 8): ISO from ClinVar PMID:25741868
- Mocs2 (molybdenum cofactor synthesis 2): ISO from ClinVar PMID:10053004
- Vegfa (vascular endothelial growth factor A): ISO PMID:15879344; ISO PMID:21560328
- Avpr1a (arginine vasopressin receptor 1A): ISO PMID:16671476
- Mylk (myosin, light polypeptide kinase): ISO from CTD PMID:19943851
- Plat (plasminogen activator, tissue): ISO PMID:18718505; ISO from CTD PMID:29651748
- Cxcl2 (C-X-C motif chemokine ligand 2): ISO PMID:18830379
- Plau (plasminogen activator, urokinase): ISO from CTD PMID:11677890; ISO PMID:18718505
- Cacna1b (calcium channel, voltage-dependent, N type, alpha 1B subunit): ISO PMID:27487831
- Gys2 (glycogen synthase 2): ISO from ClinVar PMID:16199547
- Serpinf1 (serine (or cysteine) peptidase inhibitor, clade F, member 1): treatment, ISO PMID:17692294
- Scn3b (sodium channel, voltage-gated, type III, beta): ISO PMID:27487831
- Tjp1 (tight junction protein 1): ISO from ClinVar PMID:25741868
- Kcnn4 (potassium intermediate/small conductance calcium-activated channel, subfamily N, member 4): ISO PMID:27487831
- Map3k7 (mitogen-activated protein kinase kinase kinase 7): IMP PMID:26347470
- Icam1 (intercellular adhesion molecule 1): ISO PMID:20570121
- Gfap (glial fibrillary acidic protein): ISO PMID:20111877
- Dmd (dystrophin, muscular dystrophy): ISO PMID:22338606
- Tlr3 (toll-like receptor 3): ISO from ClinVar PMID:25741868
- Ntn1 (netrin 1): ISO from CTD PMID:29162556
- Otc (ornithine transcarbamylase): ISO from ClinVar PMID:25741868
- Nos2 (nitric oxide synthase 2, inducible): ISO from CTD PMID:19374494
- Hc (hemolytic complement): ISO PMID:11136932
- Cp (ceruloplasmin): ISO PMID:16671455
- Abcc8 (ATP-binding cassette, sub-family C member 8): ISO PMID:16550187 | treatment, ISO PMID:23633925
- Mmp9 (matrix metallopeptidase 9): ISO from CTD PMID:15529013; ISO PMID:20541575
- Il18 (interleukin 18): treatment, ISO PMID:22338606
- F2 (coagulation factor II): ISO PMID:20541575
- Sod2 (superoxide dismutase 2, mitochondrial): ISO PMID:27487831

Further genes annotated to more specific terms (5):
- Naxd (NAD(P)HX dehydratase)
- Igf1 (insulin-like growth factor 1)
- Kif1a (kinesin family member 1A)
- Naxe (NAD(P)HX epimerase)
- Znhit3 (zinc finger, HIT type 3)

Identifier: DOID:4724
Synonyms: Brain Swelling; brain swellings; Cerebral Edema; Cerebral Edemas, Vasogenic; Cytotoxic Brain Edema; Cytotoxic Cerebral Edema
Parent terms: is a Edema; is a brain disease
Child terms with annotated genes: PEHO syndrome (3); Early-Onset Progressive Encephalopathy with Brain Edema and/or Leukoencephalopathy (2)
